Disease: dopamine beta-hydroxylase deficiency
Species: Saccharomyces cerevisiae S288C
Database: Alliance of Genome Resources disease annotations
Description: An inherited metabolic disorder characterized by decreased beta-hydroxylation of dopamine in nerves resulting in impaired autonomic noradrenergic neurotransmission and clinical features including severely decreased norepinephrine levels, orthostatic hypotension, ptosis, nasal stuffiness, and delayed eye opening that has material basis in autosomal recessive inheritance of homozygous or compound heterozygous mutation in the dopamine beta-hydroxylase gene (DBH) on chromosome 9q34.
Identifier: DOID:0090145
Synonyms: congenital dopamine beta hydroxylase deficiency; dopamine b-hydroxylase; noradrenaline deficiency; norepinephrine deficiency; orthostatic hypotension 1; ORTHYP1
Parent terms: is a inherited metabolic disorder; is a Orthostatic Hypotension
Evidence codes: IEA electronic annotation

Associated genes (1):
- KAR2 (Hsp70 family ATPase KAR2): implicated via orthology, IEA based on HSPA5 (Hsa)
